GO term: phosphatidylethanolamine acyl-chain remodeling
Species: Homo sapiens
Database: Gene Ontology annotations
Description: Remodeling the acyl chains of phosphatidylethanolamine, through sequential deacylation and re-acylation reactions, to generate phosphatidylethanolamine containing different types of fatty acid acyl chains.
Identifier: GO:0036152
Synonyms: phosphatidylethanolamine acyl-chain remodelling
Parent terms: is a phosphatidylcholine metabolic process
Aspect: biological process
Evidence codes: IBA biological aspect of ancestor; IDA direct assay; IEA electronic annotation; IMP mutant phenotype; ISS sequence or structural similarity; TAS traceable author statement

Genes annotated directly (8):
- LPCAT3 (lysophosphatidylcholine acyltransferase 3): involved in, IDA PMID:18772128; IMP PMID:18782225; TAS; IBA; 1 more
- LPCAT4 (lysophosphatidylcholine acyltransferase 4): involved in, IDA PMID:18458083; TAS
- LPGAT1 (lysophosphatidylglycerol acyltransferase 1): involved in, ISS; IEA
- MBOAT1 (membrane bound glycerophospholipid O-acyltransferase 1): involved in, TAS; ISS; IEA
- MBOAT2 (membrane bound glycerophospholipid O-acyltransferase 2): involved in, IDA PMID:18772128; TAS; IBA; IEA
- PLA2G2F (phospholipase A2 group IIF): involved in, IDA PMID:11112443; IEA
- PLA2G4B (phospholipase A2 group IVB): involved in, IDA PMID:16617059
- PLA2G4C (phospholipase A2 group IVC): involved in, IDA PMID:19501189; TAS

Genes annotated directly: involved in, TAS (4):
ABHD4, PLAAT2, PLAAT3, PLAAT4
